# ferric-chelate reductase activity

Organism: Saccharomyces cerevisiae S288C
Source: Gene Ontology annotations
Aspect: molecular function
Evidence codes: IBA biological aspect of ancestor; IDA direct assay; IEA electronic annotation; IGI genetic interaction; IMP mutant phenotype; ISA sequence alignment

Catalysis of the reaction: 2 Fe3+-chelate + electron donor = 2 Fe2+-chelate + electron acceptor.

Genes annotated directly (9):
- AIM14 (putative metalloreductase): enables, IBA
- FRE1 (ferric/cupric-chelate reductase): enables, IDA PMID:8164662; IBA; IEA
- FRE2 (ferric/cupric-chelate reductase): enables, IDA PMID:8164662; IBA; IEA
- FRE3 (ferric-chelate reductase): enables, IGI with SIT1 PMID:11120744; IGI with FRE2 PMID:11120744; IGI with FRE1 PMID:11120744; IBA; 2 more
- FRE4 (ferric-chelate reductase): enables, IGI with SIT1, FRE1 PMID:11120744; IBA; IEA; ISA PMID:9726978
- FRE5 (putative ferric-chelate reductase): enables, IBA; IEA; ISA PMID:9726978
- FRE6 (putative ferric-chelate reductase): enables, IDA PMID:17681937; IMP PMID:17681937; IBA; IEA; 1 more
- FRE7 (putative ferric-chelate reductase): enables, IGI with FRE2 PMID:17553781; IGI with FRE1 PMID:17553781; IDA PMID:17681937; IBA; 1 more
- FRE8 (putative ferric-chelate reductase): enables, IBA

Identifier: GO:0000293
Synonyms: ferric chelate reductase activity; iron chelate reductase activity
Parent terms: is a ferric iron reductase activity
Child terms with annotated genes: ferric-chelate reductase (NADPH) activity (7); ferric-chelate reductase (NADH) activity (1)
